Gene set: Hypouricemia
Species: Homo sapiens
Database: Harmonizome dataset DisGeNET Gene-Phenotype Associations
Description: An abnormally low level of uric acid in the blood. (Human Phenotype Ontology, HP_0003537)
Link: https://www.disgenet.org/browser/0/1/0/C2677549
Set type: phenotype
Association: gene-phenotype associations curated from genetic association studies
Measurement: genetic association by data aggregation from genome-wide association and other genetic association studies

Genes (13):
XDH MOCS2 HNF4A AGT GPHN MOCOS SLC22A12 SLC2A9 SLC5A2 PNP MOCS1 SLC2A6 SLC2A2
